Organism: Rattus norvegicus
Source: Rat Genome Database disease ontology annotations
Evidence codes: ISO sequence orthology

Genes annotated directly (1):
- Rmp64 (ribonuclease MRP subunit p64): ISO from OMIM; ISO from ClinVar PMID:25741868

Disease: anauxetic dysplasia 3
A spondyloepimetaphyseal dysplasia that is characterized by severe short stature, brachydactyly, skin laxity, joint hypermobility, and joint dislocations and that has material basis in homozygous mutation in the NEPRO gene on chromosome 3q13.
Identifier: DOID:0080963
Synonyms: ANXD3; NEPRO-RELATED CONDITION
Parent terms: is a autosomal recessive disease; is a anauxetic dysplasia
